Alcohol Withdrawal Delirium
Homo sapiens, Harmonizome dataset HuGE Navigator Gene-Phenotype Associations

Set type: phenotype
Association: gene-phenotype associations by automated GWAS curation
Measurement: genetic association by text-mining

Genes (22):
ADH1C, ADH4, ALDH2, CCK, CCKAR, CCKBR, CDH13, CNR1, COMT, DBH, DRD2, GRIK3, GRIN2B, GRM7, GRM8, GSTM1, NPY, NQO1, NQO2, SLC6A2, SLC6A3, SLC6A4
